Organism: Sus scrofa
Source: Gene Ontology annotations
Aspect: biological process
Evidence codes: IEA electronic annotation; ISS sequence or structural similarity

Genes annotated directly (4):
- CTNNB1 (catenin beta 1): involved in, IEA
- FZD7 (frizzled class receptor 7): involved in, IEA
- GATA3 (GATA binding protein 3): involved in, IEA
- WT1 (WT1 transcription factor): involved in, ISS

Further genes annotated to more specific terms (5):
- GDNF (glial cell derived neurotrophic factor)
- SMO (smoothened, frizzled class receptor)
- GREM1 (gremlin 1, DAN family BMP antagonist)
- SIX2 (SIX homeobox 2)
- SALL1 (spalt like transcription factor 1)

GO term: mesenchymal to epithelial transition
A transition where a mesenchymal cell establishes apical/basolateral polarity, forms intercellular adhesive junctions, synthesizes basement membrane components and becomes an epithelial cell.
Identifier: GO:0060231
Synonyms: epithelial cell differentiation from mesenchymal cell; mesenchymal-epithelial transition
Parent terms: is a epithelial cell differentiation
Child terms with annotated genes: mesenchymal to epithelial transition involved in metanephros morphogenesis (5)
